Organism: Homo sapiens
Source: Harmonizome dataset GeneRIF Biological Term Annotations
Set type: biological term
Association: gene-biological term associations from literature-supported statements describing functions of genes
Measurement: association by literature curation

Genes (31):
APOE, CAT, CXCL8, CYP1A1, EDN1, ENO2, FABP1, FAS, FASLG, FOXO3, GPX1, GRP, GSR, IL6, MMP2, MPO, MTRNR2L1, NOS2, NOS3, NOX1, NOX4, PON1, PRKAA1, SCN2A, SOD1,
SOD2, SOD3, TRPM2, VCAM1, VWF, XDH

Gene list: sod
